# UDP-glucose

Organism: Homo sapiens
Source: Harmonizome dataset MW Enzyme Metabolite Associations
Set type: metabolite
Association: protein-metabolite associations from low-throughput or high-throughput metabolomics studies
Measurement: association by data aggregation

Genes (12):
ALG5, ENPP1, GALE, GALT, GYG1, GYG2, GYS1, GYS2, PLOD3, UGCG, UGDH, UGP2

Link: https://www.kegg.jp/entry/C00029
